Gene list: Limbal Mesenchymal cell:Sclerocorneal Tissue
Species: Homo sapiens
Database: Enrichr library CellMarker Augmented 2021
Set type: marker genes of a cell type
Resource: http://biocc.hrbmu.edu.cn/CellMarker/

Genes (103):
- CD248 (CD248 molecule)
- COL5A1 (collagen type V alpha 1 chain)
- LDB2 (LIM domain binding 2)
- PCDH18 (protocadherin 18)
- MMP2 (matrix metallopeptidase 2)
- TIMP2 (TIMP metallopeptidase inhibitor 2)
- MSRB3 (methionine sulfoxide reductase B3)
- HTRA3 (HtrA serine peptidase 3)
- PDGFRA (platelet derived growth factor receptor alpha)
- FBLN5 (fibulin 5)
- COL6A1 (collagen type VI alpha 1 chain)
- ADAM12 (ADAM metallopeptidase domain 12)
- SPARC (secreted protein acidic and cysteine rich)
- C1R (complement C1r)
- COL15A1 (collagen type XV alpha 1 chain)
- FBN1 (fibrillin 1)
- STK32B (serine/threonine kinase 32B)
- ENG (endoglin)
- ROBO4 (roundabout guidance receptor 4)
- POSTN (periostin)
- FHL1 (four and a half LIM domains 1)
- NID1 (nidogen 1)
- C11orf96 (chromosome 11 open reading frame 96)
- TIE1 (tyrosine kinase with immunoglobulin like and EGF like domains 1)
- VCAM1 (vascular cell adhesion molecule 1)
- SH3RF3 (SH3 domain containing ring finger 3)
- COL3A1 (collagen type III alpha 1 chain)
- KDR (kinase insert domain receptor)
- ISLR (immunoglobulin superfamily containing leucine rich repeat)
- CNRIP1 (cannabinoid receptor interacting protein 1)
- PODN (podocan)
- AKT3 (AKT serine/threonine kinase 3)
- PDGFRB (platelet derived growth factor receptor beta)
- ZNF521 (zinc finger protein 521)
- LUM (lumican)
- COL4A2 (collagen type IV alpha 2 chain)
- ADGRL4 (adhesion G protein-coupled receptor L4)
- BGN (biglycan)
- EFEMP2 (EGF-like fibulin extracellular matrix protein 2)
- FBXL7 (F-box and leucine rich repeat protein 7)
- NNMT (nicotinamide N-methyltransferase)
- VIM (vimentin)
- CCL2 (C-C motif chemokine ligand 2)
- HSPB6 (heat shock protein family B (small) member 6)
- THBS2 (thrombospondin 2)
- PRRX1 (paired related homeobox 1)
- LTBP2 (latent transforming growth factor beta binding protein 2)
- OLFML2B (olfactomedin like 2B)
- COL6A3 (collagen type VI alpha 3 chain)
- TGFB1I1 (transforming growth factor beta 1 induced transcript 1)
- ECSCR (endothelial cell surface expressed chemotaxis and apoptosis regulator)
- NID2 (nidogen 2)
- CLEC14A (C-type lectin domain containing 14A)
- ZCCHC24 (zinc finger CCHC-type containing 24)
- CDH2 (cadherin 2)
- CDH11 (cadherin 11)
- MFAP4 (microfibril associated protein 4)
- COL6A2 (collagen type VI alpha 2 chain)
- LRRC32 (leucine rich repeat containing 32)
- HEG1 (heart development protein with EGF like domains 1)
- RHOJ (ras homolog family member J)
- TEK (TEK receptor tyrosine kinase)
- ARMCX1 (armadillo repeat containing X-linked 1)
- EDNRB (endothelin receptor type B)
- DCN (decorin)
- GNG11 (G protein subunit gamma 11)
- PTX3 (pentraxin 3)
- LAMA4 (laminin subunit alpha 4)
- THY1 (Thy-1 cell surface antigen)
- HTRA1 (HtrA serine peptidase 1)
- FSTL1 (follistatin like 1)
- EMILIN1 (elastin microfibril interfacer 1)
- MRC2 (mannose receptor C-type 2)
- ADAMTS5 (ADAM metallopeptidase with thrombospondin type 1 motif 5)
- FAP (fibroblast activation protein alpha)
- IGFBP7 (insulin like growth factor binding protein 7)
- LIMS2 (LIM zinc finger domain containing 2)
- ACTA2 (actin alpha 2, smooth muscle)
- DAB2 (DAB adaptor protein 2)
- CYBRD1 (cytochrome b reductase 1)
- ARHGAP31 (Rho GTPase activating protein 31)
- RECK (reversion inducing cysteine rich protein with kazal motifs)
- ADAMTS1 (ADAM metallopeptidase with thrombospondin type 1 motif 1)
- MEDAG (mesenteric estrogen dependent adipogenesis)
- ACVRL1 (activin A receptor like type 1)
- ADAMTSL1 (ADAMTS like 1)
- AEBP1 (AE binding protein 1)
- COL1A2 (collagen type I alpha 2 chain)
- ADGRA2 (adhesion G protein-coupled receptor A2)
- CDH5 (cadherin 5)
- TAGLN (transgelin)
- DDR2 (discoidin domain receptor tyrosine kinase 2)
- SSC5D (scavenger receptor cysteine rich family member with 5 domains)
- DKK3 (dickkopf Wnt signaling pathway inhibitor 3)
- BNC2 (basonuclin zinc finger protein 2)
- PMP22 (peripheral myelin protein 22)
- ANGPTL2 (angiopoietin like 2)
- COL4A1 (collagen type IV alpha 1 chain)
- TNS1 (tensin 1)
- DCHS1 (dachsous cadherin-related 1)
- CD34 (CD34 molecule)
- C1QTNF5 (C1q and TNF related 5)
- LAMA2 (laminin subunit alpha 2)
